# regulation of endothelial cell migration

Organism: Gallus gallus
Source: Gene Ontology annotations
Aspect: biological process
Evidence codes: IDA direct assay; IEA electronic annotation

Any process that modulates the rate, frequency, or extent of the orderly movement of an endothelial cell into the extracellular matrix to form an endothelium.

Genes annotated directly (4):
- EMP2 (epithelial membrane protein 2): involved in, IEA
- GLUL (glutamate-ammonia ligase): involved in, IEA
- PTN (pleiotrophin): involved in, IDA PMID:19141530
- RHOJ (ras homolog family member J): involved in, IEA

Further genes annotated to more specific terms (83):
- HMOX1 (heme oxygenase 1)
- FOXP1 (forkhead box P1)
- GPI (glucose-6-phosphate isomerase)
- ZC3H12A (zinc finger CCCH-type containing 12A)
- ANGPT2 (angiopoietin 2)
- THBS1 (thrombospondin 1)
- BSG (basigin)
- ATP2B4 (ATPase plasma membrane Ca2+ transporting 4)
- AKT3 (AKT serine/threonine kinase 3)
- ATP5B (ATP synthase, H+ transporting, mitochondrial F1 complex, beta polypeptide)
- SIRT1 (sirtuin 1)
- MMRN2 (multimerin 2)
- RAC1 (ras-related C3 botulinum toxin substrate 1 (rho family, small GTP binding protein Rac1))
- PDCD6 (programmed cell death 6)
- FLT4 (fms related tyrosine kinase 4)
- SH3BP1 (SH3 domain binding protein 1)
- AGT (angiotensinogen)
- JUP (junction plakoglobin)
- PIK3C2A (phosphatidylinositol-4-phosphate 3-kinase catalytic subunit type 2 alpha)
- MEF2C (myocyte enhancer factor 2C)
- RGCC (regulator of cell cycle)
- PRKD1 (protein kinase D1)
- PLCG1 (phospholipase C gamma 1)
- PLK2 (polo like kinase 2)
- FGF4 (fibroblast growth factor 4)
- PRKCA (protein kinase C alpha)
- PIK3CG (phosphatidylinositol-4,5-bisphosphate 3-kinase catalytic subunit gamma)
- PDCD10 (programmed cell death 10)
- LGMN (legumain)
- SLIT2 (slit guidance ligand 2)
- TEK (TEK receptor tyrosine kinase)
- CALR (calreticulin)
- ANGPT4 (angiopoietin 4)
- RIN2 (Ras and Rab interactor 2)
- NF1 (neurofibromin 1)
- GREM1 (gremlin 1, DAN family BMP antagonist)
- ITGB1BP1 (integrin subunit beta 1 binding protein 1)
- A0A8V0YHD2
- MEOX2 (mesenchyme homeobox 2)
- HDAC7 (histone deacetylase 7)
- ADAM17 (ADAM metallopeptidase domain 17)
- ATOH8 (atonal bHLH transcription factor 8)
- HSPB1 (heat shock protein family B (small) member 1)
- KDR (kinase insert domain receptor)
- PRCP (prolylcarboxypeptidase)
- EGF (epidermal growth factor)
- GATA3 (GATA binding protein 3)
- EPHA2 (EPH receptor A2)
- DLL4 (delta like canonical Notch ligand 4)
- VASH1 (vasohibin 1)
- FGF16 (fibroblast growth factor 16)
- A0A8V0XYT9
- ANXA1 (annexin A1)
- NOTCH1 (notch 1)
- DAB2IP (DAB2 interacting protein)
- TBXA2R (thromboxane A2 receptor)
- PTK2B (protein tyrosine kinase 2 beta)
- KRIT1 (KRIT1, ankyrin repeat containing)
- A0A8V0XX09
- FGFR1 (fibroblast growth factor receptor 1)
- BMP10 (bone morphogenetic protein 10)
- SPRED1 (sprouty related EVH1 domain containing 1)
- SRPX2 (sushi repeat containing protein, X2)
- GPLD1 (glycosylphosphatidylinositol specific phospholipase D1)
- NRP1 (neuropilin 1)
- GATA2 (GATA binding protein 2)
- BCAR1 (BCAR1 scaffold protein, Cas family member)
- CARD10 (caspase recruitment domain family member 10)
- STC1 (stanniocalcin 1)
- ETS1 (v-ets avian erythroblastosis virus E26 oncogene homolog 1)
- SMOC2 (SPARC related modular calcium binding 2)
- ABL1 (ABL proto-oncogene 1, non-receptor tyrosine kinase)
- HDAC9 (histone deacetylase 9)
- DNAJA4 (DnaJ heat shock protein family (Hsp40) member A4)
- ITGB3 (integrin subunit beta 3)
- FGF2 (fibroblast growth factor 2)
- NOS3 (nitric oxide synthase 3)
- JCAD (junctional cadherin 5 associated)
- HIF1A (hypoxia inducible factor 1 alpha subunit)
- P2RX4 (purinergic receptor P2X 4)
- A0A8V0ZCF9
- FGFBP1 (fibroblast growth factor binding protein 1)
- PIK3CD (phosphatidylinositol-4,5-bisphosphate 3-kinase catalytic subunit delta)

Identifier: GO:0010594
Parent terms: is a regulation of cell migration
Regulates: regulates endothelial cell migration
Child terms with annotated genes: positive regulation of endothelial cell migration (56); negative regulation of endothelial cell migration (26); regulation of blood vessel endothelial cell migration (51); regulation of endothelial cell chemotaxis (10)
